# Paroxysmal ventricular fibrillation

Organism: Homo sapiens
Source: Enrichr library Rare Diseases GeneRIF ARCHS4 Predictions
Set type: genes associated with a disease
Resource: https://www.ncbi.nlm.nih.gov/gene/about-generif

Genes (200):
ABCA8, ABCC9, ABLIM1, AC013461.1, ACO2, ACTN2, ADAM23, ADCY5, ADPRHL1, AKAP6, ALPK2, ALPK3, ANKRD1, ART3, ASB11, ASB15, ATP2A2, C14orf180, CACNA1C, CAMK2B, CASQ2, CCDC141, CDIN1, CDK18, CHRM2,
CKMT2, CLIC5, CMYA5, CORIN, COX6A2, COX7A1, CPT1B, CRIP2, CRYAB, CSDC2, CSRP3, CTNNA3, DES, DIRAS1, DMD, DPY19L2P1, DUSP3, ETFDH, F8, FABP3, FBXO40, FGF12, FHL2, FHOD3, FILIP1,
FITM1, FITM2, FRY, GALNT16, GFOD1, GJA3, GOT1, GPD1L, HADHB, HAND2, HHATL, HRC, HSPB3, HSPB6, HSPB7, HSPB8, INSYN1, ITGA7, JPH2, KANK2, KCNIP2, KIF1C, KLHL31, LAMA2, LARGE1,
LDB3, LIMS2, LMOD2, LRRC10, LRRC2, LYNX1, MAOB, MAPK4, MB, MFN2, MLIP, MRAS, MTUS1, MTUS2, MXRA7, MYBPC3, MYH6, MYH7, MYH7B, MYL2, MYL3, MYL4, MYL7, MYLK3, MYO18B,
MYOCD, MYOM1, MYOM2, MYOM3, MYOZ2, MYPN, MYZAP, NDRG4, NDUFS1, NEBL, NEXN, NKX2-5, NMRK2, NNT, NPPA, NPY6RP, NRAP, OBSCN, OGDH, PALLD, PALM2AKAP2, PAM, PDE1C, PDE3A, PDE4DIP,
PDK4, PDLIM5, PDZD2, PERM1, PFKM, PGM5, PKP2, PLCL1, PLCXD3, PLN, PLPP7, PLXDC1, POPDC1, POPDC2, PPFIBP1, PPM1K, PPP1R12B, PRKAA2, PRSS42P, PRSS44P, PTGDS, PTP4A3, PXDNL, RBM24, RCAN2,
RETREG1, RGS5, RHOQ, RNF150, RP11-415I12.2, RYR2, S100A1, SCN5A, SGCG, SH3RF2, SLC16A7, SLC25A12, SLC25A4, SLC27A6, SLC41A1, SLC4A3, SLC8A1, SMPX, SMYD1, SNTA1, SORBS1, SORBS2, SPHKAP, SRL, STYXL2,
SVIL, SYNM, SYNPO, SYNPO2L, TACC2, TBX20, TBX5, TCAP, TECRL, TMOD1, TNNC1, TNNI3, TNNI3K, TNNT2, TNS1, TOM1L2, TRIM54, TRIM63, TSPAN9, TTN, UNC45B, WNK2, XIRP1, ZBTB20, ZBTB47
